toll-like receptor 3 signaling pathway
Homo sapiens, Harmonizome dataset GO Biological Process Annotations

Any series of molecular signals generated as a consequence of binding to toll-like receptor 3. (Gene Ontology, GO_0034138)

Link: http://amigo.geneontology.org/amigo/term/GO:0034138
Set type: biological process
Association: gene-biological process associations from curated gene annotations
Measurement: association by literature curation

Genes (80):
- RIPK1 (receptor interacting serine/threonine kinase 1)
- BIRC2 (baculoviral IAP repeat containing 2)
- ELK1 (ETS transcription factor ELK1)
- TNIP2 (TNFAIP3 interacting protein 2)
- MAP2K2 (mitogen-activated protein kinase kinase 2)
- BIRC3 (baculoviral IAP repeat containing 3)
- DUSP7 (dual specificity phosphatase 7)
- IKBKG (inhibitor of nuclear factor kappa B kinase regulatory subunit gamma)
- RPS6KA5 (ribosomal protein S6 kinase A5)
- MAPK11 (mitogen-activated protein kinase 11)
- UBE2D1 (ubiquitin conjugating enzyme E2 D1)
- IKBKB (inhibitor of nuclear factor kappa B kinase subunit beta)
- IRAK1 (interleukin 1 receptor associated kinase 1)
- CREB1 (cAMP responsive element binding protein 1)
- ATF1 (activating transcription factor 1)
- TICAM1 (TIR domain containing adaptor molecule 1)
- RPS6KA1 (ribosomal protein S6 kinase A1)
- MAP2K3 (mitogen-activated protein kinase kinase 3)
- NOD2 (nucleotide binding oligomerization domain containing 2)
- TRAF3 (TNF receptor associated factor 3)
- UBB (ubiquitin B)
- ATF2 (activating transcription factor 2)
- NFKB1 (nuclear factor kappa B subunit 1)
- UBA52 (ubiquitin A-52 residue ribosomal protein fusion product 1)
- TLR3 (toll like receptor 3)
- TAB3 (TGF-beta activated kinase 1 (MAP3K7) binding protein 3)
- NOD1 (nucleotide binding oligomerization domain containing 1)
- MEF2A (myocyte enhancer factor 2A)
- IRF3 (interferon regulatory factor 3)
- RPS6KA3 (ribosomal protein S6 kinase A3)
- MEF2C (myocyte enhancer factor 2C)
- MAP2K4 (mitogen-activated protein kinase kinase 4)
- CHUK (component of inhibitor of nuclear factor kappa B kinase complex)
- MAPKAPK3 (MAPK activated protein kinase 3)
- FOS (Fos proto-oncogene, AP-1 transcription factor subunit)
- RPS27A (ribosomal protein S27a)
- RELA (RELA proto-oncogene, NF-kB subunit)
- LY96 (lymphocyte antigen 96)
- UBE2D3 (ubiquitin conjugating enzyme E2 D3)
- IRF7 (interferon regulatory factor 7)
- FADD (Fas associated via death domain)
- RIPK2 (receptor interacting serine/threonine kinase 2)
- MAPK3 (mitogen-activated protein kinase 3)
- MAPK7 (mitogen-activated protein kinase 7)
- TRAF6 (TNF receptor associated factor 6)
- IKBKE (inhibitor of nuclear factor kappa B kinase subunit epsilon)
- TAB1 (TGF-beta activated kinase 1 (MAP3K7) binding protein 1)
- RIPK3 (receptor interacting serine/threonine kinase 3)
- MAPKAPK2 (MAPK activated protein kinase 2)
- MAPK9 (mitogen-activated protein kinase 9)
- DUSP4 (dual specificity phosphatase 4)
- UBC (ubiquitin C)
- NFKBIA (NFKB inhibitor alpha)
- IRAK2 (interleukin 1 receptor associated kinase 2)
- MAP2K1 (mitogen-activated protein kinase kinase 1)
- MAPK1 (mitogen-activated protein kinase 1)
- MAPK10 (mitogen-activated protein kinase 10)
- CDK1 (cyclin dependent kinase 1)
- TLR4 (toll like receptor 4)
- TBK1 (TANK binding kinase 1)
- MAPK14 (mitogen-activated protein kinase 14)
- UBE2D2 (ubiquitin conjugating enzyme E2 D2)
- PPP2R5D (protein phosphatase 2 regulatory subunit B'delta)
- TAB2 (TGF-beta activated kinase 1 (MAP3K7) binding protein 2)
- JUN (Jun proto-oncogene, AP-1 transcription factor subunit)
- NFKBIB (NFKB inhibitor beta)
- RFTN1 (raftlin, lipid raft linker 1)
- MAPK8 (mitogen-activated protein kinase 8)
- RPS6KA2 (ribosomal protein S6 kinase A2)
- DUSP3 (dual specificity phosphatase 3)
- TANK (TRAF family member associated NFKB activator)
- UNC93B1 (unc-93B1 regulator of TLR signaling)
- CD14 (CD14 molecule)
- CASP8 (caspase 8)
- DUSP6 (dual specificity phosphatase 6)
- MAP2K6 (mitogen-activated protein kinase kinase 6)
- MAP3K7 (mitogen-activated protein kinase kinase kinase 7)
- MAP2K7 (mitogen-activated protein kinase kinase 7)
- SARM1 (sterile alpha and TIR motif containing 1)
- NFKB2 (nuclear factor kappa B subunit 2)
